# PMC10742340__F1

Organism: Homo sapiens
Source: Harmonizome dataset PFOCR Pathway Figure Associations 2024
Set type: pathway
Association: protein-pathway associations extracted from figures in published literature
Measurement: association by literature curation

Molecular signaling pathways associated with Mn neurotoxicity (Pathway Figure Optical Character Recognition, )

Genes (15):
BAX, BDNF, CGAS, EIF2A, IL18, IRF3, JAK2, NLRP3, PDK1, PINK1, PTEN, RHEB, SIRT1, STAT3, TNF

Study: PMC10742340
Link: https://pfocr.wikipathways.org/figures/PMC10742340__F1.html
